Relations of Homo sapiens LINC00482 in curated interaction databases, through Pathway Commons

LINC00482 interacts with RBPMS (IntAct/BioGRID) [PMID 25416956].